ZNF268 (zinc finger protein 268)
Homo sapiens, ChEA3 tissue library, colon

Content: genes co-expressed with the factor in samples of this tissue

Co-expressed genes (300):
CACNA1A, SHOX, CEP43, WTIP, ZNF26, ZNF891, PKD1L2, USP8, MCF2L2, SSTR2, ZNF527, TCF23, CCDC144A, TCTN1, CCDC122, NANOG, TOGARAM2, CHST12, GLB1L3, FAM228B, HNRNPA1P54, MTO1, ADAM32, CLN5, INTU,
PGBD4, MORN3, SCRG1, RP5-1000K24.2, PLEKHA5, ATAD3C, CFAP251, RP11-169L17.3, SRD5A1, KLRD1, CYP4F8, SAG, TTC7B, SEC14L6, CYP1A2, ZNF562, ZNF675, ZNF445, ZNF419, YWHAQP5, ZBTB8B, ZNF333, PCDHA4, SFXN2, SLITRK5,
CYB5R5, ZSCAN30, SLC35E3, POU5F2, FGF13, HTN1, KIR3DX1, ZKSCAN3, ASB3, SLC1A6, ZNF382, AP006285.1, AP006285.2, RILPL1, FAM227A, ZNF280D, ZNF426, SPATA17, XKR5, PPP5D1P, CFAP107, RBM22P2, SLC7A14, CCL16, FAM221A,
RP11-484L7.1, CFAP69, ZNF667, CA5B, KIF6, PPM1K, C2orf81, CACNG8, AP003068.18, CFAP221, PXMP4, KYNU, DRC8, MTRFR, ADGRD2, SHISA9, OR7D2, NPFFR1, KCNB1, ZNF829, NEK5, ZNF774, SLFN12L, GTF2IP7, LRRC74B,
MYLK3, ZNF8, FBXO15, ZFP42, SYT14, SPATA6L, RP11-307A17.2, ACBD7, TCAF2, SPTLC3, AC008132.13, SCYL3, PRDM5, ANKRD30B, OPRM1, TMC2, ZNF850, NKAP, AP1M1, OLA1P3, PLEKHD1, ZNF99, GBP1P1, LCLAT1, RPS6KA5,
SCD5, CYP46A1, EFCAB6, ZNF493, RP1-217P22.2, OPA3, ERVW-1, CCDC30, PRLHR, CFAP74, RP11-354K4.1, SLC36A2, ZNF546, FRK, ZNF225, C2CD3, PLA2G2C, ZNF835, AP4S1, FTO, ZC3H11D, ZNF716, SRGAP1, GALR1, VWA5B1,
PHACTR3, ZNF383, ZNF826P, GRM6, GPR137C, ZNF780A, RP11-58E21.1, BTBD7P1, RP11-386I23.1, FAM241A, PINLYP, CSMD3, TNFRSF9, WDR31, AS3MT, TMEM78, RNF168, RP11-111M22.2, RP5-994D16.11, NXNL2, IQCF3, SLC24A2, SLC4A8, TRMT9B, SLC19A4P,
MRPL42, ACOXL, BSND, ZNF480, ZDHHC15, KCNA7, RHD, PARP15, DENND2C, ASPA, TMEM192, CTD-2554C21.2, TMEM213, UNC13C, KAT7, CEP41, AP002962.1, CNR2, CCDC38, PDE11A, KCNV1, ORC6, CCDC144BP, RSKR, RP11-74M13.4,
LPIN1, RP11-624J6.2, KIN, DMC1, GRIK2, ZNF626, WDPCP, CCDC169, LDHAL6CP, CSPG4P12, TMEM266, CASP14, ZYG11A, TMPRSS11B, ZFP14, FRRS1L, MYO15A, CRPPA, SV2B, ARHGAP28, WHAMMP2, ZFP82, TRAPPC3L, PLA2G4D, MGAT4C,
ORC4, NABP1, C2orf92, ZNF793, UNC80, ZNF431, FGF12, SCAND2P, L2HGDH, CFLAR, NEGR1, MAGI2, SCLY, CDH7, ZNF726, TPH2, TPTE2P2, MAS1, ZNF713, FBXO48, RP1-34L19.1, YAF2, TEX35, DYNAP, TMEM105,
POTEC, ZNF37BP, CEACAM22P, HELB, BEND2, GRM1, RGSL1, CCDC125, PAAF1, ZNF506, OR11A1, PRND, ZNF568, KIAA2012, LRRC69, ZNF765, CHRNB4, TSPAN10, CTCFL, RP11-358L22.2, WHAMMP3, HINFP, ADAMTS16, RIPPLY3, ATXN3,
TRIM72, CACNB4, LGI1, RP11-586D19.1, MLANA, CIMIP5, TIGD1, CNDP1, ZNF557, RPAP2, ZNF471, LINC02898, ZNF470, EYS, TEX9, ST8SIA5, KCNG4, EML6, MIPOL1, PLEKHA1, WDR17, PRDM14, GSTT4, RP11-597G23.1, HTRA4
